Organism: Gallus gallus
Source: Gene Ontology annotations
Aspect: molecular function
Evidence codes: IBA biological aspect of ancestor; IEA electronic annotation; ISS sequence or structural similarity

Genes annotated directly (3):
- BDH1: enables, IEA; ISS; IBA
- BDH2: enables, IEA
- BDH1A: enables, IEA; IBA

GO term: 3-hydroxybutyrate dehydrogenase activity
Catalysis of the reaction: (R)-3-hydroxybutanoate + NAD+ = acetoacetate + H+ + NADH.
Identifier: GO:0003858
Parent terms: is a oxidoreductase activity, acting on the CH-OH group of donors, NAD or NADP as acceptor
